Pathway: altered Jak-Stat signaling pathway
Species: Rattus norvegicus
Database: Rat Genome Database Pathway Ontology annotations
Description: Jak-Stat signaling pathways that deviate from what their normal course should be.
Identifier: PW:0000367
Parent terms: is a Jak-Stat signaling pathway; is a altered tyrosine-specific protein kinase mediated signaling pathway; is a altered signaling pathway pertinent to immunity
Evidence codes: ISS sequence or structural similarity

Genes annotated directly (2):
- Jak2 (Janus kinase 2): ISS PMID:12032773
- Jak3 (Janus kinase 3): ISS PMID:12032773
